Organism: Sus scrofa
Source: Gene Ontology annotations
Aspect: cellular component
Evidence codes: IBA biological aspect of ancestor

Genes annotated directly (2):
- NOL6 (nucleolar protein 6): part of, IBA
- RRP7A (ribosomal RNA processing 7 homolog A): part of, IBA

GO term: CURI complex
A protein complex that is involved in the transcription of ribosomal genes. In Saccharomyces this complex consists of Ckb2p, Utp22p, Rrp7p and Ifh1p.
Identifier: GO:0032545
Parent terms: is a nuclear protein-containing complex
